GO term: cardiac Troponin complex
Species: Canis lupus familiaris
Database: Gene Ontology annotations
Description: A complex of accessory proteins (cardiac troponin T, cardiac troponin I and cardiac troponin C) found associated with actin in cardiac muscle thin filaments; involved in calcium regulation important for muscle contraction.
Identifier: GO:1990584
Parent terms: is a troponin complex
Aspect: cellular component
Evidence codes: IEA electronic annotation

Genes annotated directly (2):
- TNNC1 (troponin C1, slow skeletal and cardiac type): part of, IEA
- TNNT2 (troponin T2, cardiac type): part of, IEA
